NFAT5
Mus musculus, Enrichr library JASPAR PWM Mouse 2025

Set type: genes with a predicted binding motif of a transcription factor near the promoter
Resource: https://jaspar.elixir.no/

Genes (2499):
A1cf Aadacl2 Aadacl3 Aadacl4 Aanat Aard Aars1 Abca6 Abcb1b Abcb5 Abcb8 Abcc2 Dcc Abhd13 Abhd14a Abhd14b Abhd18 Abi3bp Abitram Abl1 Abracl Acad10 Acads Acap3 Acbd6
Ackr4 Ackr5 Acot1 Acot11 Acot9 Acox1 Acp4 Acsf2 Acsm1 ACSM2B Acsm5 Actl6b Adam12 Adam18 Adam2 Adam20 Adam23 Adam29 Adam8 Adamts13 Adar Adck5 Adcyap1 Adgrb3 Adgre1
Adgrg1 Adgrg2 ADH1B Adh7 Adhfe1 Adipoq Adipor1 Adm2 Adra1b Afdn Afg1l Aga Agbl5 Agpat5 Agr2 Agtr2 Ak4 Akap11 Akap7 Akr1a1 Akr1b10 Aldh1a1 Aldh1l2 Aldh6a1 Aldh7a1
Aldh9a1 Alpk2 Alx1 Alyref Amacr Amelx Amer3 Amigo1 Amph Ang Angpt1 Angptl3 Ankrd22 Ankrd37 Ankrd40cl Ankrd55 Ano2 Ano5 Ano7 Antxr1 Antxrl Anxa2 Anxa5 Aoc1 Ap2s1
Ap3b1 Aph1b Apoh Apol7a Apoo Arap1 Arb2a Arf4 Arhgap18 Arhgap19 Arhgef12 Arhgef5 Arhgef6 Arhgef7 Arid1a Arid5b Arl13a Arl13b Armc3 Armcx1 Armcx4 Armcx5 Arpc3 Arsj As3mt
Asah2 Asb11 Asb9 Ascl1 Ascl3 Asic5 Aspdh Asz1 Atad1 Atg16l1 Atg2a Atg4a Atg4b Atic Atoh7 Atosa Atp13a1 Atp13a4 Atp1a2 Atp2b4 Atp5f1a Atp5f1e ATP5MGL Atp5mj Atp6v0d2
Atp6v0e2 Atp6v1g3 Atp7b Atp8a1 Atp8a2 Atpaf1 Atxn1l Atxn3 Aurkaip1 B3galt2 B3galt9 B3gat3 B4gat1 Baat Babam2 Bahd1 Bbip1 Bbs4 Bbs5 Bcas1 Bcl10 Bcl11b Bcl2 Bcl2a1a Bcl2l12
Bcl7b Bcl9l Bdkrb1 Bex4 Bhmt Bicc1 Blvra Bnip2 Bora Bpifa1 Bpnt1 Braf Brdt Brms1l Brox Brsk2 Brwd3 Bsph1 Bsx Btbd10 Btbd19 BTN3A1 Btnl9 BUB1B-PAK6 C1qtnf2
C1qtnf4 C1qtnf5 C1ra C1s1 C2cd4d C4a C4bp C8a Ca1 Ca13 Cabcoco1 Cacna1c Cacna1e Cacnb3 Calb1 Calcoco1 Calcoco2 Calcrl Calhm6 Capn10 Capn3 Capn6 Capns2 Capstert Capza1
Cpb1 Card6 Casp2 Casr Catip Catspere1 Cav1 Cbln2 Cbr1 Cbx8 Cby2 Ccdc148 Ccdc158 Ccdc17 Ccdc181 Ccdc190 Ccdc195 Ccdc201 Ccdc28a Ccdc60 Ccdc70 Ccdc73 Ccdc78 Ccdc90b Ccdc91
Ccdc93 Ccin CCL21 CCL23 Ccl27a Ccl3 Ccl7 Ccl8 Ccm2l Ccn4 Ccn6 Ccnb3 Ccni Ccnt1 Ccr1 Ccr3 Ccr5 Cct6a CCZ1B Cd177 Cd1d1 Cd200r1 Cd209a Cd209b Cd22
Cd226 Cd247 Cd24a Cd300c Cd300lf Cd300lg Cd34 Cd3d Cd3e Cd59a Cd69 Cd72 Cd79b Cd80 Cd83 Cdc23 Cdc27 Cdc34 Cdc42ep1 Cdc5l Cdca7l Cdh13 Cdh18 Cdh19 Cdh8
Cdhr4 Cdk14 Cdk2ap1 Cdkal1 Cdx4 CEACAM21 Cela3a Cenpa Cenpq Cep15 Cep152 Cep44 Cep72 Cept1 Cers2 Ces1g CES2 CES3 Cfap157 Cfap206 Cfap276 Cfap418 Cfap54 Cfap57 Cfap58
Cfap90 Cfap91 Cfap96 Cfb Cfdp1 Chac2 Champ1 Chchd2 Chchd4 Chchd6 Chd6 Chek1 Cherp Chga Chgb Chia1 Chl1 Chmp1b Chordc1 Chrm2 Chrna9 Chst1 Chst10 Ciapin1 Cib3
Cimap1b Cimap1c Cimap1d Cimap2 Cimip3 Cimip6 Cirop Cish Ckap5 Cks1b CLCA4 CLDN34 Cldn5 Cldn7 Clec10a Clec1a Clec2d CLEC4C Clec9a Clrn1 Clrn2 Cltrn Cmklr2 CMTM2 Cmtm3
Cnbd1 Cnga2 Cnga4 Cngb3 Cnih1 Cnih4 Cnot11 Cnot12 Cnot6l Cnot7 Cntn6 Cntnap2 Cntrl Cog5 Col27a1 Col28a1 Col3a1 Col4a6 Colec11 Colec12 Copa Cope Copg1 Cops2 Cops3
Cops6 Cops8 Copz1 Coq4 Cort Cox17 Cox5b Cox7a2 Cox7b2 Cpa2 Cpa4 Cplane2 Cpt1b Cpvl Cpxcr1 Crabp1 Crb1 Crbn Crhr2 CRIPTO3 Crisp2 Crisp3 Crispld1 Crlf2 Crot
Crx Cryba2 Crybg3 Cs Csad CSHL1 Csnk1g1 Csnk2a1-ps3 Csnk2a2ip Cspg5 Csrp1 Cst3 Csta1 CTAG1B Ctbs Ctnnd1 Ctnnd2 Ctso Ctss Ctsw Cul2 Cul4b Cwc15 Cwc22 Cwf19l1
Cxadr Cxcl10 Cxcr1 Cxcr5 Cyb5b Cyb5r4 Cyfip1 Cylc1 Cylc2 Cyp26a1 Cyp27b1 CYP2A7 Cyp2e1 CYP2J2 Cyp39a1 CYP3A5 CYP4F12 CYP4F2 CYP4F8 Cyp4v3 Cyp7a1 Cyp7b1 Cytip Cyth2 Cyyr1
D2hgdh Dach2 Daglb Dalrd3 Dapl1 Dars1 Daw1 Dcaf12 Dcaf17 Dcaf8 DCAF8L1 Dcakd Dcps Dcun1d1 Dcun1d5 Dcx Ddb2 Ddi1 Ddx3y Ddx49 Ddx60 Defa6 DEFB107A DEFB110 DEFB113
DEFB130B DEFB132 Degs1 Dennd6a Denr Depdc1a Deptor Des Dffa Dgkb Dhcr24 Dhfr Dhrs7 Dhtkd1 Dhx38 Dipk1c Dipk2b Dkc1 Dlat Dlc1 Dll4 Dlx6 Dmac1 Dmac2 Dmd
Dmkn Dmrt3 Dmrta1 Dmtf1 Dnaaf10 Dnaaf6 DNAH7 Dnai3 Dnaja4 Dnajb2 Dnajc13 Dnajc24 Dnajc4 Dnajc5b Dnajc5g Dnajc8 Dnase2b Dnmt1 Dnmt3b Dock8 Dot1l Dpagt1 Dpep2 Dpep3 Dpf2
Dph1 Dph3 Dpm2 Dpp8 Dpy19l1 Dram2 Drd3 Dsc3 Dscam Dspp Dtd1 Dtna Dus4l Dusp10 Dusp12 Dusp13a Dusp16 Dusp19 Dusp21 Dusp22 Dusp28 Dync2h1 Dynlrb2 DYNLT1 DYNLT2
Dynlt2b E2f2 E2f5 Ear3 Ebag9 Ebna1bp2 Echs1 Eci2 Ecm2 Ecrg4 Edem3 Eef1akmt3 Efcab10 Efhc1 Eif1ax Eif2ak2 Eif2s2 Eif3i Eif4a3 Eif5 Elmo2 Elof1 Elp2 Elp3 Elp4
Emc2 Emid1 Enam Enkur Enox2 Enthd1 Entpd1 Entpd4 Eny2 Epb42 Epha4 Eppin Eps8 Erap1 Erc2 Ercc1 Ercc4 Ereg Ergic2 Erlin1 Erlin2 Ermard ERVFRD-1 Esr1 Esrp1
Etv2 Etv3 Etv3l Eva1c Evi2a Evi5 Exoc2 Exosc4 Exph5 Extl1 Extl3 Fa2h Fabp12 Fabp2 Fabp7 Faim Fam107b Fam120c Fam151b FAM156A Fam161a Fam167a Fam171a1 Fam174a Fam178b
Fam181b Fam186b Fam217a Fam228a FAM236B Fam246a Fam3b Fam53c Fam81a FAM90A19 FAM9B Fancd2os Fasl Fbf1 Fbl Fbln2 Fbxl14 Fbxl15 Fbxl4 Fbxl5 Fbxl7 Fbxo3 Fbxo40 Fbxw20 Fcer1a
Fchsd2 Fcrla Fdcsp Fem1c Fer1l6 Fezf2 Fgd1 Fgf14 Fgf7 Flg Fgfr1 Fgfr1op2 Fggy Fhip1a Fhit Fhl5 Fibin Fis1 Fkbp7 Flii Flt4 Fmnl3 Fmo1 Fmo3 Fmo4 Fn1
Fndc11 Fndc7 Folr2 Fosl2 Foxa1 Foxn4 Foxo4 Fpgt FPGT-TNNI3K Fpr2 Frk Frmd7 Fsd2 Fstl4 Fstl5 Fth1 FTL Ftsj3 Fundc1 Fundc2 Fuz Fxyd4 Fyco1 Fyn Fyttd1
Fzd9 G6pc3 Gabarapl1 Gabra4 Gabra6 Gabrb1 Gabre Gabrg1 Gabrq Gal3st3 Galk2 Galnt11 Galnt18 Galp Galr2 Gapdh Garem2 Garin1a Gask1a Gast Gatad1 Gc Gbp2 Gbp4 Gbp6
Gclm Gcm1 Gcm2 Gcnt1 Gdnf Gdpd2 Gdpd4 Gga1 Ggt5 Gid4 Gigyf2 Gimap5 Gimap6 Gimd1 Gipc3 Gja5 Gja8 Gkap1 Gkn1 Glb1 Glb1l Glipr1l1 Glmn Glp2r Glra2
Glt8d2 Glyat Glyatl3 Glyr1 Cycs Gmnn Gna14 Gnb1 Golm1 Gp1ba Gpa33 Gpatch11 Gphb5 Gpm6a Gpnmb Gpr143 Gpr156 Gpr160 Gpr171 Gpr18 Gpr34 Gprasp1 Gprin1 Gpx6 Gpx8
Grhl3 Grik1 Grik5 Grin2b Grin3b Grk4 Grm1 Grn Gsdmc Gsdmd Gsk3a Gstm1 Gtf2a1 Gtf2a2 Gtf3c2 Gtsf1 GUCA1ANB-GUCA1A Guf1 Gulp1 Gxylt2 Gzma Gzmb H1f6 H2ab2 H2ac20
H2ac4 H2al3 H2bc13 H2bc4 H2BW1 H3c13 H3Y2 H4C15 Hacd4 Hacl2 Hadh Hadha Hao1 Hao2 Haus1 Havcr1 HBA2 Hbq1a Hc Hccs Hcfc1 Hcn4 Ppox Heatr1 Heatr3
Heatr5b Heca Hepacam2 Herc2 Hexim1 Hgh1 Hid1 Hikeshi HLA-DMB HLA-DQB2 HLA-DRA HLA-DRB5 Hmgn3 Hmox1 Hnrnpa1 Hnrnpc Hnrnph2 Hopx Hoxa2 Hoxb3 Hoxd3 Hoxd4 Hoxd8 Hsd17b10 Hsd3b1
Hspb6 Hspe1 Htatsf1 Htr1a Hyal4 Id2 Id4 Ids Iffo1 Ifi211 Ifi44 Ifit1bl2 Ifit3 Ifna7 Ifne Ifnk Ift22 Ift70b Ift80 Igdcc4 Igf2bp1 Igf2r Igfbp5 Igip Ikzf2
Il10 Il11ra1 Il13 Il15 Il16 Il17f Il17rb Il18r1 Il20rb Il21 Il22 Il22ra2 Il23r Il25 Il3 Il31ra Il36g Il36rn Il6 Il9 Ildr1 Ilf2 Immp1l Impa2 Impact
Impdh2 Impg2 Ing4 Inhca Inpp4a Inpp5k INS Ints10 Ints2 Ints9 Ipcef1 Ipo8 Irag2 Irak1bp1 Irak4 Irf5 Irgc Irx4 Isca1 Isg15 Ist1 ISY1-RAB43 Itch Itfg1 Itga2
Itga2b Itgad Itgal Itgam Itih6 Itm2c Itpkb Ivns1abp Iyd Izumo1 Jarid2 Jph4 Jund Kansl1 Kantr Kars1 Katna1 Katnb1 Kbtbd6 Kcnh5 Kcnh8 Kcnj13 Kcnj3 Kcnk18 Kcnk6
Kcnmb3 Kcns3 Kctd18 Kctd5 Kdelr2 Kdm4c Kdm4d Kdm5d Kdm6b Kera KHDC1L KIAA0586 KIF4A Kif5a Kif6 KIR2DL4 Kirrel2 Kitl Klb Klhl21 Klhl28 Klhl40 Klhl8 Klk1 Klkb1
Klrb1 Klrc1 Klrk1 Kmo Krt33a KRTAP10-11 Krtap11-1 KRTAP13-2 KRTAP13-3 Krtap4-1 KRTAP4-3 KRTAP4-5 KRTAP5-11 Krtap5-2 Krtap8-1 Krtdap L1td1 L3mbtl2 Lama4 Lamc2 Lamp5 Lamtor3 Larp1b Lasp1 Lca5l
Lcp2 Ldah Ldb2 Ldha Ldlr Lefty1 Lgals3 Lgalsl Lgr4 Lgr6 Lhx8 Lhx9 Lig4 Lin9 Lingo4 Lipc Lipk Lipt1 Lkaaear1 Lmbrd1 Lmbrd2 Lmo3 Lnx1 LOC107987479 LOC112694756
LOC124905743 Lonp1 LPA Lpin2 Lrguk Lrig3 Lrp12 Lrp2 Lrpprc Lrrc10 Lrrc19 Lrrc27 LRRC37A2 Lrrc38 Lrrc40 Lrrc49 Lrrc66 Lrrcc1 Lrriq3 Lrriq4 Lrrtm3 Lrrtm4 Lrtm1 Ltbp3 Lum
Ly6l LY6S Ly86 Ly96 Lynx1 Lyrm2 Lyrm9 Lzts1 M6pr Macc1 Magea10 Mageb2 Mageb5 Mageb6-ps MAGEC3 Maged1 Magohb Malrd1 Maml3 Man2c1 Map2k6 Map3k11 Map3k15 Map3k19 Map7d3
Map9 Mapk10 Mapre2 Mapt Marchf10 Marchf4 Marcks Mblac1 Mbnl2 Mcrs1 Mctp1 Mdm4 Med13 Med19 Med24 Med31 Med7 Medag Mef2c Megf11 Meig1 Meis2 Metap1 Mettl1 Mettl17
Mettl8 Mettl9 Mfap2 Mfn1 Mfsd8 Mgam2-ps Mgme1 Mgst1 Mib1 Micu3 Mideas Mindy4 Mipep Mis18a MIURF Mllt10 Mmachc Mmd2 Mmp12 Mmp13 Mmp3 Mms22l Mnd1 Mob1a Mocos
Mogat1 MORC2 Mpdu1 Mpeg1 Mpg Mphosph9 Mpp7 Mppe1 Mprip Mpz Mpzl1 Mreg MRFAP1L1 Mrgprg Mrgprx1 Mrln Mroh2b Mroh9 Mrpl1 Mrpl11 Mrpl13 Mrpl15 Mrpl23 Mrpl37 Mrpl4
Mrpl44 Mrpl45 Mrpl50 Mrpl55 Mrpl57 Mrpl9 Mrps16 Mrps17 Mrps25 Mrps35 Ms4a10 Ms4a12 MS4A4E MS4A6A Ms4a8a Msantd2 Msantd4 Msantd5 Msgn1 Msh3 Msh4 Msln Msmo1 Msrb2 Mst1r
Mt4 Mtch2 Mtcl3 Mterf1a Mtg1 Mthfd2 Mtif2 Mtln Mtmr7 Mtrfr Mtx1 Muc1 Musk Mxd3 Mybpc2 Mycbp Myh3 Myl1 Myl6b Mylk3 Mymk Mynn Myo15b Myo1e Myo1h
Myo9a Myof Myot Myrfl Myt1l Mzt1 N4bp2l2 Naa10 Naa16 Naalad2 Naaladl1 Nabp1 Naif1 Nanos3 Nanp Nans Nap1l1 Nasp Nat10 Nat8 Nbdy Ncbp1 Nck2 Ncstn Ndfip2
Ndufa2 Ndufa3 Ndufa9 Ndufaf4 Ndufb2 Ndufc1 Nedd1 Neil3 Nek4 Nek5 Nek9 Neurod4 Neurod6 Nfib Nfkbil1 Nfrkb Nhlrc3 Nhsl2 Niban3 Ninl Nipal2 Nipsnap3a Nit1 Nkain1 Nkiras1
Nlgn1 Nlk Nlrc4 Nlrp10 Nlrp14 Nlrp1a Nlrp3 Nlrp4e Nlrp9b Nme5 Nme8 Nmt1 Nmt2 Noc3l Noct Nol3 Nol6 Nom1 Nono Nox3 Npas2 Npas3 Nphs1 Nploc4 Npr2
Nprl3 Nptn Npw Npy1r Nr1d1 Nr1d2 Nr2f2 Tec Nrdc Nrde2 Nrsn2 Nrxn2 Nsfl1c Nsun7 Nt5e Nt5m Ntmt2 Ntpcr Ntrk1 Ntrk3 Nudcd1 Nudt1 Nudt11 Nudt15 Nudt19
Nudt21 Nuf2 Nup35 Nutf2 Nvl Oas1b Oas2 Obp2b Odad2 Odaph Odf2l Ogfod1 Olfm4 Olfml1 Olr1 Omd Omg Onecut1 Oosp1 Opcml Or10a2 Or10a3 Or10ad1 OR10AG1 Or10c1
Or10d3 OR10G2 Or10g3 Or10g6 Or10g9 OR10H2 Or10q1 Or10s1 Or10v1 OR11A1 Or11g2 Or11h6 Or11h7 OR12D3 Or13a1 OR13F1 Or13g1 OR14A2 OR14C36 OR1A2 Or1j1 Or1j4 Or1r1 Or1s2 OR2A1
Or2a12 Or2a14 OR2A2 Or2a25 Or2ag2 OR2AJ1 OR2AK2 OR2AP1 Or2d2 Or2h1 OR2J2 Or2l13 OR2L8 Or2t1 OR2T5 OR2T7 Or2v2 Or2w1 Or2y1 Or3a1 OR4A16 Or4b1 Or4c11 Or4c12 Or4c15
OR4C16 OR4C45 OR4C46 OR4C5 OR4C6 Or4d10 Or4d11 Or4f15 Or4f17 Or4f6 Or4k15 Or4k2 Or4k5 Or4l1 Or4n5 Or4s2 OR4X2 Or51b6 Or51f1 Or51f2 Or51m1 Or51q1 OR51V1 Or52a5 Or52e2
Or52e4 OR52E6 Or52h1 OR52I1 Or52j3 Or52n2 Or52n4 Or52p1 Or52r1 Or56a3 Or56a4 Or56b1 Or56b2 Or5a1 OR5A2 OR5AC2 Or5al1 Or5an1 Or5b12 OR5B2 Or5b3 Or5c1 Or5d14 Or5d16 Or5d18
Or5d3 OR5F1 OR5H15 Or5i1 OR5K2 Or5k3 OR5K4 OR5L1 OR5M1 Or5m3 Or5m9 OR5P2 OR5P3 OR5T2 OR5T3 Or5v1 OR5W2 Or6a2 Or6b3 Or6c1 Or6c2 Or6c3 Or6c6 Or6c65 Or6c76
Or6n2 Or6s1 Or6y1 OR7A17 OR7C2 OR7D4 OR7E24 OR7G1 OR7G2 OR7G3 Or8a1 Or8b12 Or8b3 Or8b4 Or8d1 Or8d2 OR8G3 OR8G5 OR8H3 Or8j3 Or8k1 Or8k3 OR8K5 OR8U1 Or8u3
Or9a2 Or9a4 OR9H1 Or9i1 Or9k2 Or9q2 Orai3 Osmr Osr1 Osr2 Ost4 Ostn Otc Otogl Otol1 Otop1 Otor Mia Otx2 Ovch2 Oxct1 Oxnad1 Oxt P2ry4 P2ry6 P3h3
P4htm Pabir2 Pacrg Pacrgl Pakap Paox Paqr5 Paqr8 Pard3b Parl Parm1 Parn Parp11 Parva Pasd1 Pax1 Pbdc1 Pcdh10 Pcdh8 Pcdha10 Pcdha12 Pcdha2 Pcdha4 Pcdha5 Pcdha8
Pcdha9 Pcdhb12 Pcdhb13 Pcdhb14 Pcdhb15 Pcdhb16 Pcdhb3 Pcdhb4 Pcdhb5 Pcdhb7 Pcdhb9 Pcdhga1 Pcdhga10 Pcdhga11 Pcdhga3 Pcdhga5 Pcdhga6 Pcdhga9 Pcdhgb1 Pcdhgb4 Pcdhgc3 Pcdhgc5 Pcnx3 Pcnx4 Pdap1
Pdcd1lg2 Pde3a Pde4b Pde6c Pde7b Pde9a Pdgfa Pdgfrb Pdha2 Pdhx Pds5b Pdss1 Pdzd2 Pdzd9 Pebp4 Per1 Pex2 Pfdn2 Pfkfb1 Pfkfb2 Pfkl Pgap1 Pgbd5 Pgk2 Pglyrp1
Pglyrp3 Phb1 Phc1 Phf11 Phf23 Phf24 Phf8 Phka2 Phkb Phkg1 Phldb2 Phlpp1 Phlpp2 Phox2b Phyhipl Pigbos1 Pigu Pik3c2g Pik3c3 Pik3r2 Pin4 Pinx1 Pip4k2b Pip4p2 Pitpnm1
Pklr Pla2g2a Pla2g4c Plag1 Plb1 Plekhg1 Plk4 Pln Plod1 Plp2 Plppr2 Plppr5 Pls3 Plscr1 Plscr4 Plxna3 Pmel Pmpcb Pnkd Pnldc1 Pnliprp1 Pno1 Pnpo Poglut1 Polg2
Polr1a Polr1h Polr2k Pom121 Pom121l12 Postn Pot1a Potefam1 Pou1f1 Pou2af3 Pou3f1 Pou3f4 Pou5f2 PPAN-P2RY11 Pparg Ppcs Ppef1 Ppfia1 Ppfia2 Ppfibp2 Ppil2 Ppm1a Ppm1d Ppm1h Ppp1r14a
Ppp1r14c PPP1R2B Ppp2r3c Ppp2r5a Ppp4r3c1 Ppt1 Ppt2 Pptc7 PRAMEF7 Prdx5 Prex2 Prkaa1 Prkar1a Prkd1 Prkd2 Prkn Prl Prnp Proser3 Prox1 Prpf38a Prpf4b Prps1l1 Prr11 Prr18
PRR23B Prr32 Prrc1 Prrg1 Prrg2 Prrx1 Prss2 Prss21 Cap1 Prx Psen1 Psen2 Psma7 Psmb1 Psmb2 Psmb6 Psmc5 Psmd10 Psmd12 Psmd5 Psmd6 Psme1 Psme2 Psme3 Psmf1
Psmg3 Psrc1 Ptbp2 Ptch2 Ptchd4 Pter Ptger2 Ptger4 Ptges2 Ptgfrn Ptgir Ptgs2 Ptov1 Ptpn1 Ptpru Ptprz1 Ptrh2 Pus7l Pusl1 Pwwp3a Pwwp3b PWWP4 Pxdn Pmp22 Pxylp1
Pycr2 Pzp2 Qpctl Qrfpr R3hcc1 Rab1b Rab27a Rab29 Rab33b Rab35 Rab38 Rab3b Rab3c Rab5c Rabep1 Rad18 Rad21l Rad51ap2 RAET1G Rai14 Ralb Ramac Ramp2 Rangap1 Rap2c
Rarg Rasgrp3 Rassf2 Rbks Rbm12b1 Rbm17 Rbm25 Rbm27 Rbm28 Rbm4 Rbm41 Rbmx Rbmx2 RBMXL3 RBMY1D Rbpj Rbpms2 Rcan1 Rcan2 Rcc1 Rce1 Rd3l Rdh11 Rdh13 Rdh16
REG1B Reln Rem2 Reps1 Rere Rergl Retnlb Rfk Rflnb Rftn2 Rfx6 Rgcc Rgn Rgs18 Rgs4 Rgsl1 Rheb Rhobtb1 Rhobtb2 Rhog Rhot1 Ribc1 Rictor Riiad1 Rilpl2
Rimbp2 Rimoc1 Riok2 Ripor3 Rmc1 Rnase1 Rnase10 Rnase4 Rnase6 Rnaseh1 Rnasek Rnasel Rnf128 Rnf138 Rnf19a Rnf220 Rnf39 Rnf7 Robo2 Rora Rpap2 Rpe65 Rpgrip1 Rpl15 Rpl35
Rpl7l1 Rpn1 Rpn2 Rprd1a Rprd2 Rps16 Rragb Rrm1 Rsbn1 RSPH3 Rsph6a Rspo3 Rsu1 Rtca Rtel1 Rtl4 Rtl8c Rubcn Ruvbl2 Rwdd1 Rwdd4a Rxylt1 S100a11 S100a9 Samd12
Sass6 Saxo2 Scaf1 Scarb2 Scart1 Scgb3a2 Scgn Scimp Scn3a Scn4a Scn9a Scpep1 Sct Sdad1 Sdf2 Sdsl Sec14l1 Sec14l2 Sec14l3 Sec16a Sec22b Sec24c Sec63 Selenbp1 Selenop
Sema3e Sema4a Sema4f Sema6a Senp2 Senp6 Senp7 Senp8 Sepsecs Septin10 SERPINA1 Serpina1f SERPINA3 SERPINB1 Serpinb10 Serpinb12 SERPINB3 Serpinb6a Serpinb9 Serpinc1 Serpini2 Sesn3 Setx Sf3b5 Sfrp4
Sft2d1 Sftpd Sfxn3 Sgip1 Sgk1 Sgk3 SGO2 Sgpp2 Sh3bp2 Sh3gl3 Sh3kbp1 Sh3pxd2a Shb Shc3 Shisa2 Shld3 Shroom1 Sike1 Sipa1 Sirpb1a Six5 Ska1 Ska3 Slamf1 Slamf7
Slamf9 Slc10a1 Slc12a6 Slc12a8 Slc13a1 Slc15a2 Slc15a4 Slc16a3 Slc16a4 Slc17a1 Slc17a3 Slc17a7 Slc1a3 Slc22a14 SLC22A9 Slc24a4 Slc25a14 Slc25a15 Slc25a17 Slc25a33 Slc25a38 Slc25a46 Slc26a7 Slc28a1 Slc28a2
Slc35a2 SLC35E2B Slc36a3 Slc38a1 Slc38a11 Slc38a2 Slc38a7 Slc39a3 Slc39a6 Slc44a4 Slc45a2 Slc45a3 Slc48a1 Slc4a4 Slc5a2 SLC60A2 Slc6a4 Slc7a13 Slc7a2 Slc7a7 Slc8a1 Slc9a2 Slc9a5 Slc9a7 Slc9a9
Slc9b2 SLCO1A2 SLCO1B1 Slco1c1 SLCO6A1 SLFN11 Slit3 Slitrk1 Slpi Smarcad1 Smarce1 Smc1a Smc5 Smco1 Smim22 Smim29 Smn1 Smndc1 Smox Smpdl3a Smyd4 Smyd5 Snapc5 Snd1 Snrk
Snrpa Snrpd2 Snw1 Snx27 Snx30 Snx33 Snx7 Soat1 Sod3 Sofu1 Sord Sorl1 Sort1 Sostdc1 Sowahc Sox30 Sox6 Sp4 Spag1 Spag11a Spag17 Spam1 Spata16 Spata24 SPATA31D4
SPATA31F1 Spata31g1 Spata31h1 Spata46 Spata6 Spatc1 Specc1 Spesp1 Spg11 Sphk2 SPIN2B Spink13 Spink6 SPINK9 Spint1 Spint4 Spmip11 Spmip3 Spock3 Spop Sppl2a Spry2 Spry4 Spryd7 Spta1
Sptlc3 Srebf1 Srek1ip1 Srfbp1 Srgap1 Srp9 Srpx2 Srsf11 Ssb Ssr2 Ssu72 SSX4B St6galnac3 St8sia3 Stag2 Stard4 Stat4 Stat5a Stc1 Stk11ip Stk16 Stk24 Stmn4 Ston2 Stox1
Strc Stt3a Stx12 Stx18 Stx8 Stxbp1 Stxbp5 Styx Sucla2 Sult1b1 SULT1C3 SULT1C4 Sult2a1 Sult6b1 Sumo1 Sumo2 SUPT20HL2 Susd1 Svbp Svop Svs3a Swi5 Swt1 Sycp2 Sycp3
Syn3 Syndig1 Synpo2 Sypl1 Sytl3 Taar1 TAAR8 Tac4 Tacr1 Tacr3 Taf1a Taf5 Taf8 Tafa2 Tafa5 Tagap Tagln Tal1 Tank Tapbp Tardbp Tars2 TAS2R1 TAS2R10 TAS2R13
TAS2R14 Tas2r142-ps5 Tas2r146-ps1 TAS2R3 TAS2R41 TAS2R7 Tbc1d19 Tbc1d20 Tbc1d21 Tbc1d22b Tbc1d24 Tbc1d5 Tbc1d8b Tbc1d9 Tbcc Tbcel Tbp Tbx20 Tbxas1 Tc2n Tcaf1 Tcap Tcea1 Tceal1 Tceal6
Tcf15 Tcf7l2 Tcim TCL1B TCP10L Tctn1 Tdo2 Tecta Tectb Teddm1a Tektl1 Tenm2 Tenm4 Polk Tent4b Terf2 Tesk1 Tespa1 Tex13b Tex19.1 Tex47 Tex48 Tex50 Tfap2b Tfap2d
Tgds Tgfb3 Tgfbrap1 Tgif1 TGIF2LY Tgm1 Tgm4 Thbs1 Thbs3 Thnsl1 Thoc2 Thsd4 Thy1 Tigar Tigd2 Tigd4 Timm10 Timm13 Timm9 Tinagl1 Tirap Tjp2 Tkt Tlcd3a Tldc2
Tlk2 Tlr8 Tlr9 Tm2d3 Tm4sf20 Tm6sf1 Tm9sf4 Tmbim1 Tmeff2 Tmem100 Tmem106b Tmem108 Tmem116 Tmem126a Tmem139 Tmem144 Tmem156 Tmem161a Tmem182 Tmem185a Tmem200c Tmem215 Tmem216 Tmem217b Tmem234
Tmem242 Tmem259 Tmem26 Tmem275 Tmem39a Tmem45a Tmem52b Tmem62 Tmem63c Tmem67 Tmem70 Tmem97 Tmigd1 Tmppe Tmprss11a Tmprss15 Tmprss4 Tmt1a Tmub2 Tnf Tnfaip3 TNFRSF10D Tnfrsf11a Tnfrsf25 Tnfsf15
Tnfsf4 Tnmd Tnnt3 Tnrc18 Tns3 Togaram1 Tom1 Tomm20l Tomm40l Tomm7 Top1mt Tox4 Tpcn2 Tpgs1 Tph1 Tpk1 Tpo Tpp2 Tppp3 Tpst1 Tpte Tram1l1 Trappc11 Trappc13 Trdn
Treml1 Trib2 Trim2 Trim26 Trim28 Trim38 Trim43b Trim45 Trim5 Trim66 Trip10 Triqk Trmo Trmt112 Trmt13 Trmt1l Trpc1 Trpc7 Trpv1 Trpv2 Tsc1 Tsc22d2 Tshz1 Tslp Tspan12
Tspan13 Tspan6 Tsr1 Tssk4 Tstd1 Tstd2 Ttc21b Ttc23 Ttc23l Ttc3 Ttc33 Ttll6 Ttll9 Ttpa Tub Tubb4a Txlna Txn2 Txnl4a Txnl4b Tyw2 Uba2 Ubac2 Ubash3b Ubd
Ube2u Ube2v2 Ube2z Ubl3 Ubl4a Ubxn2b Ucn3 Uevld Ufsp2 Ugp2 Ugt1a7c Ugt3a2 Uhmk1 Ulk4 Umod Unc119 Unc93a Upf2 Uqcrc1 Urad Uroc1 Uso1 Usp32 Usp39 Usp49
Usp6nl Usp8 Usp9y Uty Vcam1 Vegfd Vgll1 Vgll2 Vhl Vipas39 Vit Vmp1 VN1R4 VN1R5 Vps33a Vps50 Vps53 Vps72 Vsig2 Vsig4 Vsnl1 Vta1 Vwa2 Vwa5a Vwce
Vxn Wars2 Wdfy1 Wdr1 Wdr18 Wdr24 Wdr49 Wdr70 Wdr75 Wdr77 Wee2 Wls Wnk3 Wnt16 Wnt8a Wwc2 Xbp1 Xiap Xkrx Xpa Xpot Xrcc4 Xrn1 Xylt1 Ypel1
Ypel5 Ywhab Ywhag Zan Zbbx Zbp1 Zbtb11 Zbtb22 Zbtb24 Zbtb3 Zbtb32 Zbtb34 Zbtb37 Zbtb7a Zc3h12b Zc3h7b Zcchc13 Zcchc7 Zdhhc15 Zdhhc9 Zeb2 Zfand6 Zfhx2 Zfp112 Zfp14
Zfp212 Zfp260 Zfp280c Zfp329 Zfp385b Zfp46 Zfp488 Zfp503 Zfp532 Zfp574 Zfp740 Zfp775 Zfp800 Zfp92 Zg16 Zglp1 Zik1 Zkscan1 Zkscan17 Zkscan4 Zmiz1 Zmym1 Zmynd15 ZNF121 ZNF174
ZNF189 ZNF233 ZNF266 ZNF274 ZNF282 ZNF286A ZNF34 ZNF345 ZNF358 ZNF362 ZNF397 ZNF429 ZNF561 ZNF606 ZNF724 ZNF780A ZNF845 ZNF892 Znhit3 Zp3 Zscan18 Zzz3
